Gene group: Ras superfamily guanine nucleotide exchange factors (RAS-SF-GEF)
Species: Drosophila melanogaster
Database: FlyBase gene groups
Identifier: FBgg0000341
Child terms with annotated genes: Ras guanine nucleotide exchange factors (RASGEF) (10); Rho guanine nucleotide exchange factors (RHOGEF) (27); Ragulator complex (LAMTOR) (5); Rab guanine nucleotide exchange factors (RABGEF) (29); Arf guanine nucleotide exchange factors (ARFGEF) (6); Ran guanine nucleotide exchange factors (RANGEF) (1)

Ras guanine nucleotide exchange factors (RASGEF) (10):
- C3G (C3G guanyl-nucleotide exchange factor)
- CG34393 (uncharacterized protein)
- CG4853 (uncharacterized protein)
- CG7369 (uncharacterized protein)
- CG9098 (uncharacterized protein)
- Epac (Exchange protein directly activated by cAMP)
- PDZ-GEF (PDZ domain-containing guanine nucleotide exchange factor)
- RalGPS (Ral GEF with PH domain and SH3 binding motif)
- Rgl (Ral guanine nucleotide dissociation stimulator-like)
- Sos (Son of sevenless)

Rho guanine nucleotide exchange factors (RHOGEF) (27):
- Cdep (Chondrocyte-derived ezrin-like domain containing protein)
- CG15611 (uncharacterized protein)
- CG30440 (uncharacterized protein)
- CG42674 (uncharacterized protein)
- CG43102 (uncharacterized protein)
- CG43658 (uncharacterized protein)
- CG46491 (uncharacterized protein)
- cyst (cysts)
- Exn (Ephexin)
- GEFmeso (Guanine nucleotide exchange factor in mesoderm)
- mbc (myoblast city)
- pbl (pebble)
- PsGEF (Protostome-specific GEF)
- Pura (Puratrophin-1-like)
- RhoGAP1A (Rho GTPase activating protein at 1A)
- RhoGEF2 (Rho guanine nucleotide exchange factor 2)
- RhoGEF3 (Rho guanine nucleotide exchange factor 3)
- RhoGEF4 (Rho guanine nucleotide exchange factor 4)
- RhoGEF64C (Rho guanine nucleotide exchange factor at 64C)
- RtGEF (Rho-type guanine nucleotide exchange factor)
- sif (still life)
- Sos (Son of sevenless)
- spg (sponge)
- trio (trio)
- Vav (Vav guanine nucleotide exchange factor)
- Zir (Zizimin-related)
- Ziz (Zizimin)

Ragulator complex (LAMTOR) (5):
- Lamtor1 (Late endosomal/lysosomal adaptor, MAPK and MTOR activator 1)
- Lamtor5 (Late endosomal/lysosomal adaptor, MAPK and MTOR activator 5)
- Lamtor2 (Late endosomal/lysosomal adaptor, MAPK and MTOR activator 2)
- Lamtor4 (Late endosomal/lysosomal adaptor, MAPK and MTOR activator 4)
- Lamtor3 (Late endosomal/lysosomal adaptor, MAPK and MTOR activator 3)

Rab guanine nucleotide exchange factors (RABGEF) (29):
Als2, Bet3, Bet5, brun, Bulli, ca, Ccz1, CG11396, CG18659, CG4953, CG9067, Crag, Gapvd1, gry, HERC2, l(3)76BDm, Mon1, pns, Rab3-GEF, Rabex-5, Rich, Sbf, SIDL, spri, strat,
Trs20, Trs23, Trs31, Trs33

Arf guanine nucleotide exchange factors (ARFGEF) (6):
step siz garz Sec71 Efa6 CG9175

Ran guanine nucleotide exchange factors (RANGEF) (1):
- Rcc1 (Regulator of chromosome condensation 1)
